# guanyl nucleotide exchange factor activator activity

Organism: Rattus norvegicus
Source: Gene Ontology annotations
Aspect: molecular function
Evidence codes: IEA electronic annotation; ISO sequence orthology

Binds to and increases the activity of a guanyl nucleotide exchange factor.

Genes annotated directly (2):
- Atp6v1d (ATPase H+ transporting V1 subunit D): contributes to, IEA; ISO
- Elmo1 (engulfment and cell motility 1): enables, ISO

Genes annotated directly: contributes to, ISO (5):
Atp6ap1, Atp6v0c, Atp6v0d1, Atp6v1a, Atp6v1e1

Identifier: GO:0160124
Parent terms: is a enzyme activator activity
